FBXO41
Homo sapiens, miEAA, miRTarBase mature

microRNAs (24):
hsa-miR-4632-5p hsa-miR-15a-3p hsa-miR-1305 hsa-miR-329-5p hsa-miR-4748 hsa-miR-7843-5p hsa-miR-4493 hsa-miR-211-3p hsa-miR-16-5p hsa-miR-4529-5p hsa-miR-7845-5p hsa-miR-4753-5p hsa-miR-7855-5p hsa-miR-4763-3p hsa-miR-218-5p hsa-miR-6807-5p hsa-miR-7973 hsa-miR-6735-5p hsa-miR-6721-5p hsa-miR-4436b-3p hsa-miR-6879-5p hsa-miR-607 hsa-miR-4464 hsa-miR-1207-5p
